SKOR2 (Homo sapiens): relations recorded in curated interaction databases

SKOR2 interacts with PRNP (BioGRID) [PMID 36543142]; SMAD2 (HPRD) [PMID 16200078]; SMAD3 (HPRD) [PMID 16200078].